Organism: Danio rerio
Source: FishEnrichr library Phenotype GeneRIF Predicted zscore
Set type: genes predicted for the term from their co-expression with genes already linked to it

Genes (94):
ajuba, akap12b, amotl2a, apela, aqp3a, ar, cav1, cavin1b, cd2ap, cdc6, cdh1, cdt1, cemip2, cfl1l, cldnb, creb3l2, ctcf, ctnna1, cxadr, cxcr4a, ddx39ab, dlx3b, dtl, dvl2, elavl1a,
enpp2, esco2, etv4, eve1, exoc5, ezh2, fbl, fdx1, fgfr1a, foxq1a, fzd7b, grhl1, grhl3, gspt1l, has2, id1, ism1, itga6b, itgav, itgb3a, jupa, krt8, loxa, lum, mapk14a,
mych, myh9a, ncaph, ntn5, osr1, pak4, pappa2, pard6gb, plxnb2a.1, pnn, pou5f3, rab8a, rac1a, ror2, runx2b, sall4, slc26a2, slc43a1a, smarca4a, snai1a, snu13b, sox11b, spint1a, st14a, tbx16,
tbxta, tdgf1, tfap2c, tjp3, tmprss4a, tnpo2a, tp63, twist3, uhrf1, vangl2, vgll4l, vox, vrtn, wdr43, wls, wnt11, wnt5b, yap1, ybx1

Gene list: protein geranylgeranylation
